Organism: Rattus norvegicus
Source: Rat Genome Database disease ontology annotations
Evidence codes: ISO sequence orthology

Genes annotated directly (4):
- Agt (angiotensinogen): ISO PMID:19834028
- Cx3cr1 (C-X3-C motif chemokine receptor 1): ISO PMID:16799040
- Il6 (interleukin 6): ISO PMID:19834028
- RT1-CE13 (RT1 class I, locus CE13): ISO PMID:12608042

Further genes annotated to more specific terms (3):
Il10 Il1b Tnf

Disease: retinal vasculitis
A vasculitis that is characterized by inflammation of the vascular branches of the retinal artery and has symptom painless decrease of visual acuity, visual floaters, dark spot in vision, decreased ability to distinguish colors, and distortion of images such as linear images.
Identifier: DOID:11563
Parent terms: is a retinal vascular disease; is a vasculitis
Child terms with annotated genes: Eales Disease (5)
